Organism: Homo sapiens
Source: ChEA3 tissue library, urinary
Content: genes co-expressed with the factor in samples of this tissue

Co-expressed genes (300):
ZNF776, ZNF543, ALG10B, MGA, ZBTB37, ZFP30, ZNF264, ZFX, ZNF460, ZFP14, ZNF417, ZNF790, ZNF551, ZNF268, MCM9, ZNF451, ZNF260, ZNF780B, ZNF549, SYDE2, NHLRC2, ZNF544, ZNF529, PANK3, PIK3C3,
ZNF283, GDAP2, GPATCH2L, ANGEL2, ZNF568, PUS7L, ZNF234, ZNF197, ZNF81, ZYG11B, ZNF594, ZNF100, ZNF546, ZNF225, ZNF284, ICE2, ZNF518B, ZNF8, ZNF780A, ZNF555, THADA, ZNF254, ZNF329, ZNF587B, TOGARAM1,
ZNF224, ZFYVE16, DPY19L3, GK5, BMPR1A, MRPS30, MTX3, MCPH1, ALMS1, SENP5, ZNF605, FBXL4, MLH3, ZNF141, ZNF180, ZNF736, AQR, ZNF507, LINS1, ZNF570, ZNF678, CEP97, ZNF181, HELZ, PIKFYVE,
ZFP82, ZNF75D, ZNF548, AFG2A, S100PBP, ZNF235, ZNF207, APPBP2, ZNF765, ZNF573, HACE1, ZNF708, ZNF623, ZNF606, SFT2D2, ZNF805, ZNF28, ZNF426, ZNF808, ZNF616, ZNF559, VPS8, CLASP2, ZMYM2, FZD3,
ZNF611, ZNF799, ZNF37BP, ZNF470, ZNF37A, POLK, RBM12B, SENP6, ZSCAN23, CTDSPL2, ATF7IP, RP11-474L11.5, TOR1AIP2, ZNF814, RNF169, SLC30A6, ZNF714, CEP192, RICTOR, ZNF121, USP33, ZNF621, ZNF17, ZNF567, ZNF124,
ZNF619, ZNF566, ZNF221, REV3L, SCAI, SLC35A3, RC3H1, ZNF587, DCP2, ZNF252P, ZNF562, RLIM, DICER1, ZNF564, CPSF2, RO60, PSMD10P1, ARHGAP28, TMEM161B, PTAR1, PPIP5K2, LIN7C, LCORL, BIRC6, TMEM33,
SMAD4, ZNF429, ZNF614, CEP68, RP11-1023L17.1, RP11-1174L13.2, INTS6, NPAT, ZNF571, SLC16A10, RP11-176H8.1, ZNF292, SMG1, ZNF586, ZNF484, STXBP4, PCNX1, SLC30A7, PROX2, POMK, PIAS2, CSPG4P12, DLEU1, ZNF107, N4BP2,
SCAF11, TTC5, TMED8, TASOR, SPICE1, MBD5, HELB, LRRC37B, ZRANB3, DOP1A, CTD-2554C21.2, NEK4, ACVR2B, ZNF461, SPAST, POU5F2, DDX6, ARL17B, NAPB, EVI5, ZFAND4, RP11-578F21.1, CCNT1, POFUT3, SLC2A3P4,
LRIG2, OTUD3, PDE12, ZNF510, RIF1, BMS1P1, USP34, PYGO1, PAPOLG, USP6NL, KLHL24, AC002543.2, MAPKAPK5, ABI2, ZNF559-ZNF177, RBM22P4, CACUL1, UGGT2, CENPC, RP11-33B1.1, ZNF829, ZNF850, ZNF514, ZZZ3, RP11-75A9.3,
USP37, ZNF519, SLC60A2, BPTF, DNAJC10, MED23, TRMT44, METTL8, RP11-124L9.1, ERCC6L2, RP11-453N18.1, TBCK, ZNF792, ZSCAN29, TAS2R30, CEP57L1, ZNF561, MON2, ZBED6, ZFYVE26, FAM151B, ZNF226, PFN1P2, ZNF493, ZNF250,
RP1-168P16.3, SHPRH, ZSCAN12, ZNF557, ZNF490, TIGD1, NAA25, RP11-646I6.3, ZNF20, THAP6, ZNF441, N4BP2L2, PGGT1B, ZNF280D, MMS22L, ZNF675, LCOR, ARID2, ETNK1, ZNF154, CFLAR, SMG1P3, AVL9, CRLF3, ZBTB40,
LCLAT1, GPR22, KANSL1, LATS1, USF3, ZNF726, MAP3K2, TRNT1, DELEC1, ZNF230, ZNF660, TAOK1, CEP350, ALOX12P2, TAS2R13, DCAF16, LIG3, NOPCHAP1, ESR2, CPLANE1, ZNF813, ZNF788P, ZNF525, PLEKHM3, SRP72P2

Transcription factor: ZNF772 (zinc finger protein 772)
